Organism: Macaca mulatta
Source: Gene Ontology annotations
Aspect: molecular function
Evidence codes: IBA biological aspect of ancestor; IEA electronic annotation

Genes annotated directly (2):
- ATP7B (ATPase copper transporting beta): enables, IEA; IBA
- ATP7A (ATPase copper transporting alpha): enables, IBA; IEA

GO term: P-type monovalent copper transporter activity
Enables the transfer of a solute or solutes from one side of a membrane to the other according to the reaction: ATP + H2O + Cu+(in) = ADP + phosphate + Cu+(out).
Identifier: GO:0140581
Parent terms: is a copper ion transmembrane transporter activity; is a P-type ion transporter activity; is a ATPase-coupled monoatomic cation transmembrane transporter activity
